positive regulation of lipid metabolic process
Homo sapiens, Gene Ontology annotations

Any process that activates or increases the frequency, rate or extent of the chemical reactions and pathways involving lipids.

Identifier: GO:0045834
Synonyms: positive regulation of lipid metabolism; up regulation of lipid metabolic process; up-regulation of lipid metabolic process; upregulation of lipid metabolic process
Parent terms: is a positive regulation of metabolic process; is a regulation of lipid metabolic process
Regulates: positively regulates lipid metabolic process
Child terms with annotated genes: positive regulation of fatty acid metabolic process (42); positive regulation of steroid metabolic process (39); positive regulation of lipid biosynthetic process (106); positive regulation of lipid catabolic process (28); positive regulation of triglyceride metabolic process (22); positive regulation of lipid kinase activity (1); positive regulation of phospholipid metabolic process (19)
Aspect: biological process
Evidence codes: IDA direct assay; IEA electronic annotation; TAS traceable author statement

Genes annotated directly (5):
- ABCD1 (ATP binding cassette subfamily D member 1): involved in, IEA
- ABCD2 (ATP binding cassette subfamily D member 2): involved in, IEA
- DISP3 (dispatched RND transporter family member 3): involved in, IDA PMID:25281927
- PPARG (peroxisome proliferator activated receptor gamma): involved in, TAS PMID:9568716
- RXRA (retinoid X receptor alpha): involved in, TAS PMID:9568716

Further genes annotated to more specific terms (137):
- ABCG1 (ATP binding cassette subfamily G member 1)
- ABCG4 (ATP binding cassette subfamily G member 4)
- ABHD5 (abhydrolase domain containing 5, lysophosphatidic acid acyltransferase)
- ABHD6 (abhydrolase domain containing 6, acylglycerol lipase)
- ACSL3 (acyl-CoA synthetase long chain family member 3)
- ADIPOQ (adiponectin, C1Q and collagen domain containing)
- ADIPOR1 (adiponectin receptor 1)
- ADM (adrenomedullin)
- ADORA1 (adenosine A1 receptor)
- ADRB3 (adrenoceptor beta 3)
- AGT (angiotensinogen)
- AGTR1 (angiotensin II receptor type 1)
- AKT1 (AKT serine/threonine kinase 1)
- AKT2 (AKT serine/threonine kinase 2)
- ANGPTL3 (angiopoietin like 3)
- APOA1 (apolipoprotein A1)
- APOA2 (apolipoprotein A2)
- APOA4 (apolipoprotein A4)
- APOA5 (apolipoprotein A5)
- APOC2 (apolipoprotein C2)
- APOE (apolipoprotein E)
- APOH (apolipoprotein H)
- AVP (arginine vasopressin)
- AVPR1A (arginine vasopressin receptor 1A)
- BMP6 (bone morphogenetic protein 6)
- CAPN2 (calpain 2)
- CD74 (CD74 molecule)
- CES1 (carboxylesterase 1)
- CGA (glycoprotein hormones, alpha polypeptide)
- CHP1 (calcineurin like EF-hand protein 1)
- CLSTN3 (calsyntenin 3)
- CNEP1R1 (CTD nuclear envelope phosphatase 1 regulatory subunit 1)
- CPT1A (carnitine palmitoyltransferase 1A)
- CREB1 (cAMP responsive element binding protein 1)
- CREBL2 (cAMP responsive element binding protein like 2)
- CTDNEP1 (CTD nuclear envelope phosphatase 1)
- CYP7A1 (cytochrome P450 family 7 subfamily A member 1)
- DAB2 (DAB adaptor protein 2)
- DAGLB (diacylglycerol lipase beta)
- DGAT2 (diacylglycerol O-acyltransferase 2)
- DGKH (diacylglycerol kinase eta)
- EDN1 (endothelin 1)
- EDN2 (endothelin 2)
- EEF1A2 (eukaryotic translation elongation factor 1 alpha 2)
- ELOVL5 (ELOVL fatty acid elongase 5)
- ENPP7 (ectonucleotide pyrophosphatase/phosphodiesterase 7)
- FABP3 (fatty acid binding protein 3)
- FAM120A (family with sequence similarity 120 member A)
- FAM120A2P (family with sequence similarity 120A2, pseudogene)
- FGF1 (fibroblast growth factor 1)
- FSHB (follicle stimulating hormone subunit beta)
- GDF15 (growth differentiation factor 15)
- GHSR (growth hormone secretagogue receptor)
- GNAI1 (G protein subunit alpha i1)
- GPIHBP1 (glycosylphosphatidylinositol anchored high density lipoprotein binding protein 1)
- GPLD1 (glycosylphosphatidylinositol specific phospholipase D1)
- HSD17B13 (hydroxysteroid 17-beta dehydrogenase 13)
- HTR2A (5-hydroxytryptamine receptor 2A)
- HTR2B (5-hydroxytryptamine receptor 2B)
- HTR2C (5-hydroxytryptamine receptor 2C)
- HULC (hepatocellular carcinoma up-regulated long non-coding RNA)
- IFNG (interferon gamma)
- IL1B (interleukin 1 beta)
- INS (insulin)
- IRS1 (insulin receptor substrate 1)
- IRS2 (insulin receptor substrate 2)
- KAT2B (lysine acetyltransferase 2B)
- KAT5 (lysine acetyltransferase 5)
- KLHL25 (kelch like family member 25)
- KPNB1 (karyopherin subunit beta 1)
- LDLR (low density lipoprotein receptor)
- LDLRAP1 (low density lipoprotein receptor adaptor protein 1)
- LPGAT1 (lysophosphatidylglycerol acyltransferase 1)
- MAPK1 (mitogen-activated protein kinase 1)
- MBTPS2 (membrane bound transcription factor peptidase, site 2)
- MC2R (melanocortin 2 receptor)
- MFSD2A (MFSD2 lysolipid transporter A, lysophospholipid)
- MID1IP1 (MID1 interacting protein 1)
- MIR182 (microRNA 182)
- MIR29B1 (microRNA 29b-1)
- MIR96 (microRNA 96)
- MLST8 (MTOR associated protein MLST8)
- MLXIPL (MLX interacting protein like)
- MLYCD (malonyl-CoA decarboxylase)
- MTLN (mitoregulin)
- MTOR (mechanistic target of rapamycin kinase)
- NR1D1 (nuclear receptor subfamily 1 group D member 1)
- NR1H2 (nuclear receptor subfamily 1 group H member 2)
- NR1H3 (nuclear receptor subfamily 1 group H member 3)
- NR1H4 (nuclear receptor subfamily 1 group H member 4)
- NR5A2 (nuclear receptor subfamily 5 group A member 2)
- PAQR3 (progestin and adipoQ receptor family member 3)
- PCK1 (phosphoenolpyruvate carboxykinase 1)
- PITPNM1 (phosphatidylinositol transfer protein membrane associated 1)
- PITPNM2 (phosphatidylinositol transfer protein membrane associated 2)
- PLA2G3 (phospholipase A2 group III)
- PLA2G6 (phospholipase A2 group VI)
- PLAA (phospholipase A2 activating protein)
- PLCH2 (phospholipase C eta 2)
- PLIN5 (perilipin 5)
- PNPLA2 (patatin like domain 2, triacylglycerol lipase)
- POMC (proopiomelanocortin)
- POR (cytochrome p450 oxidoreductase)
- PPARA (peroxisome proliferator activated receptor alpha)
- PPARD (peroxisome proliferator activated receptor delta)
- PPARGC1A (PPARG coactivator 1 alpha)
- PRKAA1 (protein kinase AMP-activated catalytic subunit alpha 1)
- PRKACA (protein kinase cAMP-activated catalytic subunit alpha)
- PRKCD (protein kinase C delta)
- PTGS2 (prostaglandin-endoperoxide synthase 2)
- QKI (QKI, KH domain containing RNA binding)
- RAB38 (RAB38, member RAS oncogene family)
- RDH10 (retinol dehydrogenase 10)
- RPTOR (regulatory associated protein of MTOR complex 1)
- SCAP (SREBF chaperone)
- SCARB1 (scavenger receptor class B member 1)
- SCP2 (sterol carrier protein 2)
- SCT (secretin)
- SIRT2 (sirtuin 2)
- SIRT3 (sirtuin 3)
- SIRT4 (sirtuin 4)
- SLC27A1 (solute carrier family 27 member 1)
- SLC45A3 (solute carrier family 45 member 3)
- SORBS1 (sorbin and SH3 domain containing 1)
- SPATA18 (spermatogenesis associated 18)
- SPHK2 (sphingosine kinase 2)
- SREBF1 (sterol regulatory element binding transcription factor 1)
- SREBF2 (sterol regulatory element binding transcription factor 2)
- SRSF1 (serine and arginine rich splicing factor 1)
- STAR (steroidogenic acute regulatory protein)
- STARD4 (StAR related lipid transfer domain containing 4)
- TAFAZZIN (tafazzin, phospholipid-lysophospholipid transacylase)
- TNF (tumor necrosis factor)
- TWIST1 (twist family bHLH transcription factor 1)
- WNT4 (Wnt family member 4)
- XBP1 (X-box binding protein 1)
- ZBTB20 (zinc finger and BTB domain containing 20)
